Organism: Homo sapiens
Source: ChEA3, ENCODE ChIP-seq library
Content: genes bound by the factor in one ENCODE ChIP-seq experiment

Putative targets (1645):
PPP2R3C, GTF3C3, UBE4A, TAF1D, NPLOC4, HERC4, POFUT3, IFT38, PFKL, DYNC2I2, STAMBP, BOLA3, CTNNBL1, URB1, SPECC1, BRF2, MED11, GNAL, ZNF554, TXNDC5, LIG4, MCRIP2, ZC3H7B, SENP5, METTL18,
THBS1, VRK1, KMT2A, NSUN5, PTRHD1, RPRM, NDUFA13, LAMP1, WARS1, PURB, GPX8, ZMAT2, TTC28-AS1, NUDT16L1, TMX2-CTNND1, EXTL3, KRTCAP2, GRHL2, NEK11, FAM13A, SMARCC1, TOP3A, TBC1D13, XPC, ZNF132,
SLC26A2, MNAT1, MIR1181, HTRA1, PI4K2A, RIDA, LONP2, ZNF8, GLG1, RPL13A, DDX19A, OTUD3, DHRS4, DPF3, YY1, ZNF513, XRN2, DHRSX, MXI1, BAG5, ZNF324, TYW1B, MLX, MTMR14, ADCK5,
ATP6V1G1, SPTSSA, COPS5, ACAD10, GSTCD, SELENOK, PCSK5, ANAPC2, DTL, RPS26, CCT8, CENATAC, WDR59, SNRPF, ZNF844, BAG4, NUDT17, FBF1, SNX13, MRPL30, NFATC2IP, RNF166, DNTTIP1, CRAMP1, GOT2,
ZNF14, FAM162A, ZNF594, ZC3H13, TOR1A, NANS, TMEM161A, AP1S3, DCTN2, MRM3, TCTN2, HAGH, SMAD5, MED8, FSD1, DSTN, ZNF747, MAP1LC3B, CIAO1, HTT, CDC34, ECHS1, RALGAPA1, FLVCR1-DT, VPS11,
YTHDF1, PCCA, MCOLN1, NUP188, RIT1, FBXW8, ATN1, INVS, ATP9B, GRB14, LYSMD1, ZNF584, SAXO6, SPTBN5, ACER3, CSNK1G3, PRKRIP1, ZNF559-ZNF177, CCT6A2P, ING4, MRPL21, DNAJC9, UBE2J2, ABHD13, NUP214,
ATP13A1, TERF2, MRPS14, SETX, AARS1, MRPL37, NAPRT, PTRH2, KIF18A, RPF2, CCDC43, MPHOSPH10, SP4, BTD, SKIC8, PSAT1, MORF4L1, SKP2, ACOX3, B3GLCT, POLRMT, ADNP2, AP1M1, AFF4, PCMT1,
BRMS1, MECP2, UBR4, ENTPD6, ATP6V1F, CCNL2, DNAJC3, RPS7, ZNF285, ZNF517, TUSC2, SLC52A2, TEX9, ACTL6A, LDHD, MTHFD2L, JRK, SLC35G1, GATB, RP9, SUCLG1, APBA3, CNNM2, CNOT6, PGBD2,
MYCBP, CHSY1, DISP1, ESS2, KLHDC1, RPL26L1, HIGD2B, DNAJA3, CS, IST1, INTU, FPGT-TNNI3K, AP3M1, PIGA, ADAM22, TSR1, NECAP1, LRRC8B, TRAPPC3, LNPK, CASC2, NDUFV2, EXOSC3, NFYB, TANGO6,
AK7, CCDC102B, IFT70A, GGNBP2, CPSF1, FAM3A, ELF1, MRPL18, POLR1H, MTHFD1L, MED31, ACBD7, SERINC1, TCEA1, ZNF569, ZNF271P, CCDC57, NDOR1, MRPS27, RASAL2, UBE2Z, NAT10, SH3GL1, DHX35, TUT1,
PDSS2, FIBP, ZNF500, MAPKBP1, CHPF2, USP46, NTHL1, ZNF346, POLR2K, NADK2, AP4E1, DNAJC13, NAP1L4, TIMM22, EPS8, COMMD2, FRS2, KCTD5, ABCB8, RRP7BP, TXLNG, EHHADH, GTF2A1, PSMC6, TMED2,
DENND1A, AFTPH, LRRC58, TAOK2, UGGT2, TUT7, ITGB5, ZFP37, PGAP1, MSMO1, HIPK1, FASN, NUP153, TNFAIP1, EPG5, UTP11, KIF11, MAP3K21, TFAP4, CHMP2A, NDUFV3, KREMEN1, SDHAP3, GEMIN2, MED12L,
MANEAL, SAFB, DGKD, RB1, SCGB1D2, SRP72, EIF2B1, STX18, TOR3A, TMEM135, PMM2, SMG9, SNHG5, CDCA8, THAP10, LSM4, MTMR8, GLB1, KIF20B, PPM1D, TACC3, EIF3K, MLH1, KCTD2, STK39,
VBP1, THYN1, GRPEL1, COMMD1, ZNF197, BLTP2, ZNF202, IDH3G, SENP2, SEC22B, ILF2, DOCK1, SF3B3, PCGF6, PDIA5, LIN7C, H2AC6, TMEM39B, SMG7-AS1, PPP1CC, TCERG1, SMU1, POLG, EIF3H, NEDD4,
PDCD5, MARCHF7, MTRR, SFMBT1, HNRNPA1L2, MED28, CSRP1, TBP, GPR19, BIRC5, TRNAU1AP, ATP6V0A2, ARL2BP, OSBPL8, TAF4B, ANKRD39, MAPK3, ASPSCR1, WASL, WDPCP, CCDC71, BLOC1S5, NUP88, RRP1B, ARV1,
SRPRA, ALDH1A3, TPK1, CPAP, PSMA2, IQCC, NUDT13, FBXW5, CSKMT, EXD3, LRRIQ1, IFT56, RPL29, RPL36, SZT2, LONP1, POP5, SART1, MIR4442, STXBP2, PKM, LRGUK, ANKRD13C, PRKAB1, NAIF1,
MIMS1, WDTC1, ZNF226, TMED10, RDM1, NOP2, NUSAP1, RPAP2, ZNF148, FARSA, CCDC6, DUSP11, BSPRY, STK11IP, USP4, SPNS1, FAM86FP, ABCD3, CDC42, SIX5, MRPS10, HUS1, MIR564, DDI2, HEBP2,
GALT, ARHGEF19, FBXL3, CCDC117, CENPU, PRDX2, INSIG2, SMS, RRP15, TMX2, ZNF830, SLC25A5, KLHL18, RRS1, STAU1, CAPNS1, TMEM97, NIP7, TECPR2, RARS2, VWA8, SVOP, ZSWIM7, PTBP1, SCARNA2,
SEC24A, DHRS13, GLOD4, ALG12, DNAJC17, DICER1, VAMP4, ZNF592, GBF1, FOXK1, VPS13D, MRPL46, MALT1, TCTA, ZNF160, DLG4, B3GALT4, PPP6R2, UBFD1, DECR1, UBE2W, SMURF2, FAM43A, KIF16B, ETNK1,
NOP53, DR1, CCDC18, TKFC, UCK1, PPIF, PTPN11, SULT2B1, FAHD2A, ST6GAL2, NDUFA9, POLR2C, DIAPH3, RAB24, ANKEF1, OPA1, PSMD2, TTC38, PDCD6, IDE, IRAK1, GCH1, PRP4K, ATMIN, TAPT1,
EIF4A3, CDKN2A, TYW1, CAPS, CCDC28A, TTC23L, TBCD, HNRNPA0, FAM131A, AQR, CAB39, SEPTIN7P9, ZPR1, SSNA1, NEK7, KAT6A, ZBTB6, RGS17, DLG5, DDX17, RNF126, SASS6, DRG2, BRMS1L, TULP3,
NOC4L, CHD8, CCDC69, EPHA2, CHMP1B, TOR1B, OTUD6B, SUPT5H, LIPT1, FZD4, ZNF324B, TBCCD1, ARFGEF2, TMEM115, USP6NL, DMWD, FARP1, DGAT1, TM2D3, GPBP1, NIPAL3, DCAF15, DDX46, NHLRC1, NME1,
MRPL32, PUS7L, DIP2C, RANBP2, ATG4D, TMUB1, CCDC88A, RAD54L, NDUFS3, SNRPB, ARFRP1, MPV17L2, TOMM40L, NME1-NME2, AFG2A, UBA6-DT, ZNF26, EXOSC2, ZNF621, TMEM167B, ZNF214, PUM1, SUV39H1, RPL13, TEFM,
RRAGA, KIF9, VPS4A, ADHFE1, MDM2, EMC4, METTL5, WASHC4, CARS2, SPEF1, TLNRD1, ZNF605, MCEE, TMEM42, DNAJB9, SGSM2, STYXL1, DNAL1, UBALD1, SNHG1, GPBP1L1, MIPEP, ZNF121, MRPL36, PITHD1,
ZNF607, E2F4, BAZ1B, UNC45A, PDE12, TARS2, HPS4, SLC50A1, SPTLC1, TXNDC9, SBDSP1, COQ5, PNPLA6, CCT6A, ODF2, KXD1, MED4, NAA35, E4F1, TRPC4AP, PIAS1, RND3, RCHY1, DNAJC30, TIMMDC1,
NDUFA1, CAND2, LETMD1, INTS12, MTIF2, CDK5RAP2, ZNF317, CHMP6, USP30, SNAR-G1, VMP1, AAMP, CLEC16A, RAD23B, SNHG11, RPL27, COMMD3-BMI1, KIF3B, CHD4, PRKAG1, DCAF10, POLD3, TBL3, EMC3, VTA1,
BCS1L, SYNGR2, RETSAT, SCNM1, DTWD1, DSTYK, RBBP9, CWC25, ZNF805, SCLY, BCLAF1, ZC3H3, SNX19, CCDC167, GPS1, FKBPL, PABPC4, RAB9A, KDM8, ZNF593, SURF2, UBAC2-AS1, POLR2E, OGT, BACE1,
AK2, DIDO1, RPL36AL, ZNF418, ZNF331, TTC4, TRMT2A, RANBP6, ANAPC11, LRCH3, KLLN, RPL19, NUP107, CSTF2, BRD3OS, OIP5, TMEM203, KRCC1, ADGRV1, LRRIQ3, EIF3D, RAB21, RPL21P28, ZNF700, MRPS26,
PICK1, ZBED1, PI4KA, CD58, DVL2, ARF6, SGCB, BET1, ZNF143, ZBTB24, NABP2, H2AX, U2AF1, NSL1, RING1, BPGM, ACBD3, RBM45, SREBF2, QRSL1, RFK, CASC3, TJAP1, VEZF1, SURF6,
IARS1, USP3, BPNT2, FYCO1, POLR1F, OSBPL11, CIAO3, PEBP1, ATF6B, ATP6V0A1, ABHD3, FPGT, DDB1, RPL7A, SMUG1, HACL2, ZNF839, NMD3, CUTA, SGO1, POFUT1, SPHK2, ABCA17P, DOP1A, NUP133,
LRRC47, WFDC3, ZNF354B, ZNF25, SPPL2B, ABCC5, ARMC9, RPE, ZNF843, MAPK1IP1L, AP4B1, GAPVD1, VPS72, DPH7, KIAA0040, CWC22, ARPC5L, MYBBP1A, PDE4A, PSMC5, RABGGTA, MED27, UQCRFS1, CDK5RAP3, H4C5,
FAM114A2, RPS6, GTPBP10, COPS2, PTCD3, UBE2O, POGLUT1, PDS5B, HAX1, NEMF, CHCHD5, NR2C1, LAMTOR1, RAB1B, TOP2B, ULK2, URB2, PREB, BCL2L11, TOMM7, PARP4, KDM2A, BDH2, ANKRD1, DYNLT2,
GALE, ORMDL3, ZC3H15, LMBRD2, DCUN1D1, THAP11, ATP5F1D, MMAA, CES2, SLC25A44, SLC25A16, UBE2E1, JUNB, PEX11G, TAF15, SCFD2, RBM12B, AGO1, ACSF3, TMEM128, MCU, EGR4, CARD8, ZNF35, GLT8D1,
RPL34, NHERF1, ANAPC13, DEPDC7, MITD1, TMCO1, MGAT4B, NEK4, TP53, PLPBP, MTRF1, PLXNB2, RPL35, RPS19, SRRD, CNIH4, HOXD8, IDH3B, AFF1, DCTN3, CSNK2A1, EEFSEC, UBA3, ARL16, TXLNA,
E2F6, WDR83OS, INTS8, MRPS31, TMEM234, DFFA, SPINT2, GMPPB, TBC1D31, SLC25A15, MIR17HG, DIMT1, CRLS1, HNRNPAB, FAM32A, KLHL36, RPS9, ZBED11, GEMIN6, HERPUD2, LARS1, PRORSD1P, GUK1, ZNF354A, DDX18,
STOML1, CDC26, BET1L, PAAF1, TYW3, KIAA1191, POFUT2, QARS, CFAP97, USP39, RNF115, ACTR1B, BRWD1, POLR2L, TTC32, ZNF862, PET117, KIAA0753, PRKCSH, PSMB7, HJURP, NOP10, KPNB1, EXOC2, CLCN3,
RUVBL2, MARK3, CPSF7, DDX51, XRCC2, DOLK, SIRT2, LAMTOR2, PPP1R12B, SSBP1, EHD1, MRPL16, TTC33, COPS9, UBXN1, ECI1, PFN2, FANCG, HNRNPC, PPCDC, HMGB1, EBP, COX16, SMAD6, CRBN,
FASTKD1, HEBP1, CCNA2, PCYOX1L, BRD9, AGO3, RPS16, SPC25, CISD1, TTF1, POT1, CUEDC1, GOLPH3L, SLAIN1, FTO, VPS50, UGDH, PTGR3, AMACR, MIER2, MTARC2, KIF26B, USP8, CHCHD7, EIF5B,
PYCR2, RRP7A, SLC15A1, IL4I1, KMT2B, ZWINT, SURF1, SARNP, RTL6, EXOSC9, ATP6V0D1, N4BP1, ZNF784, MOCOS, DCBLD1, DPY30, ARPC2, NUBPL, PIGV, USP24, STRAP, SMG6, FIG4, CHMP4B, GAR1,
NEFH, MCM4, FEN1, ZFYVE26, TEF, CENPL, UBE2T, PDPK1, RAB39B, H1-10, GNPTAB, GINS1, SFSWAP, ERCC6, PRPF38A, ZNF300, PACC1, PSMD10, DMRTA2, UBA52, WDR31, RAVER2, LUC7L3, SNX27, MOK,
SEC23IP, PRECSIT, SLC30A6, MTHFSD, COA3, METTL2A, NDUFA3, AMDHD2, SNAPC5, FAM86EP, HGS, SIRT6, MIR3928, MEGF9, FAM161B, RPPH1, EPM2AIP1, TMEM208, PKP3, ZNF749, TRIP13, ANO8, PLEKHA7, SOD2, DRC4,
PGD, GGA2, UNC5B, ALDH1B1, ZBTB49, RPL14, MAK16, CDK5RAP1, GLIPR2, HSPH1, TMEM121B, ADPRH, UBAP1, VPS41, BCKDK, TMCO6, COX6A1, CDK7, MTMR1, DPP7, PRKN, EIF5A, GOPC, MIR718, HDLBP,
COX5B, SLC12A7, HDHD5-AS1, TMEM129, PSME3, AP1M2, PTRH1, GGCX, TRIAP1, BCKDHB, BRK1, EDF1, RSPRY1, RTL8C, PPP3CC, EBPL, NUS1, SUPT3H, KDM5A, VTRNA1-3, TRIP11, RPL18A, CWF19L2, GPATCH4, RPL21,
RPL26, ZBTB3, EIF3M, COL18A1, RBBP6, BAX, CALM1, ALKBH4, YTHDF3, DPH2, MRPL52, EXOC7, FASTKD4, NENF, SPATA20, SMARCAL1, ARSK, SND1, RMRP, FHIT, DFFB, DDX5, PUM3, BBS4, RPS13,
RSL24D1, NECAP2, RPS27, ZNF622, ZNF461, GATD1, CHUK, GNB1L, FAM234A, DOK1, CCN2, PIAS3, ZNF586, CGRRF1, ACTR2, SAE1, HMG20A, LMNB2, IDI1, SLC35A3, ST3GAL3, NEK9, ZC3HC1, XAB2, GPKOW,
DENND6B, ANKFY1, ASCC2, COMMD9, ERMP1, PLAAT1, SECISBP2L, BSDC1, KIAA0232, NXF1, PIGH, TSLIG3C, SURF4, PEX7, ADH5, MRPS16, GIT2, KIAA1586, ICMT, CHST11, RCL1, H1-10-AS1, BLOC1S5-TXNDC5, ASB1, ZNF394,
MED23, PRMT5, DEF6, SFXN4, SLC14A2, MORN1, ANKRD52, L3MBTL2, HAUS5, TPRKB, DCP1A, FBXL14, ASCC3, MAU2, GPS2, ACP2, ERMAP, MPND, CEBPG, CNNM3, XPO7, KRI1, M6PR, QTRT2, PSMC1,
HSPA9, PELI1, CCT6A3P, SNAPIN, EXOSC1, PRDX4, QRICH1, PIGG, FAM86C1P, ZNF239, EDC3, PCID2, VPS37B, NOA1, CREBL2, THOP1, HACD3, GEMIN7, POP4, COQ3, TENT4B, ZDHHC12, CTR9, ZDHHC7, CAV1,
KLC1, ZNF37A, PTEN, ZNF326, RPL23A, POLR2M, EXOC4, MPC1, LGMN, HARS2, ATRIP, RNF113A, UBE3A, PHF13, NPRL2, MAPK14, OMA1, ORC5, HDAC1, CENPBD1P, FANK1, DUS1L, SH3BGR, TACO1, INPP5A,
TARS1, SRBD1, MIR181A2HG, PLA2G15, ZMYND8, BCAS2, ZDHHC21, PRDM2, RAB5C, EXOSC6, IPO13, PDXP, HMBS, UTP20, NAPB, NPHP3-AS1, CDS2, KDM1A, FLVCR1, ARIH1, TCP1, OAZ1, HOXD9, ERICH1, PPID,
INTS5, DPM3, MANBAL, FBXO42, DRG1, NELFA, PPP2CB, ARL8B, MAP3K13, ORC3, SAP18, WBP11, SBNO2, MRPL11, ATXN1L, WDR24, CANT1, CTNNB1, DYNC2I1, ERRFI1, PXMP4, SNU13, ENGASE, RPS6KA4, DNAJA2,
TSC1, ALG2, MORC4, PEX6, HEATR5A, USP48, STX16, COPS7B, SRSF9, TERF1, NOCT, RANBP10, TXNDC17, OGFRL1, BSCL2, SAP30, ERBB2, ADGRA3, FBXL6, MRPL50, KIF9-AS1, CEP192, STX16-NPEPL1, FBXO38, ZNF408,
BTRC, APPL1, HOXD13, MRPS11, RAD21-AS1, PPWD1, ANKRD63, CHAMP1, MDM4, ZFAND1, FBXO36, DMAP1, MBIP, RICTOR, ERCC3, SPATA24, CTU2, PCYT1A, NKAPP1, MAN1A2, RECQL, BFAR, UGGT1, SGPL1, UBOX5,
DONSON, UNC50, ABHD12, TAOK3, SCAP, RPL30, MFAP3, LSM3, IGHMBP2, ALG5, POGZ, PPIB, PPM1G, VPS4B, IWS1, MIS18BP1, STK4, MED6, ZNF276, LINS1, KBTBD6, ERCC5, ERLIN2, DNALI1, COPZ1,
DNTTIP2, HNRNPH1, MACROD1, AK9, ZDHHC4, AAGAB, FBXW9, ZNF470, VIRMA, TMEM131, UNC13B, FAM86HP, PPP4R2, CCT6B, ZNF815P, COMT, NUP50, NDUFAF1, SLC37A3, KRR1, SPAG8, GOSR2, MKRN2, NDUFB5, PARP1,
DDX23, LZTFL1, NUP93, ERLIN1, ZCCHC9, FBXO21, STAT1, MAGOHB, LYAR, B4GALT7, RPS11, LACTB, DCAKD, SEPTIN8, EPN1, SF3B2, KBTBD8, ALKBH3, ENDOD1, RBM28, ZNF772, CLN3, EIF2S3, IP6K1, ZNF292,
WDR35, PABPC1L, CDT1, NME7, COPE, GNB1, GALM, MARS2, CFAP65, TMED5, ATG4A, RABL3, LCMT2, DDA1, ZNF786, TMEM65, TOMM5, YAE1, FAN1, NAT9, LETM1, API5, EME2, KLHL27, CEBPZ,
UQCRC2, FAM149B1, TRAPPC6A, GK5, RIBC2, DMXL1, HLTF, HSPA4, MAPKAP1, SNHG7, ERCC8, MYL6, IER3IP1, DHX8, UBE2G2, LSM7, CLNS1A, RELA, TFIP11, SNX17, CEP350, EIF3I, TXNL4A, PTPN18, ADSS1,
DYNC2H1, SNRPB2, NUDC, MYO5C, COMMD3, DNAJC18, EP400, ZNF169, YBX3, NEURL2, CKAP2L, PRICKLE3, SEC61G, ITFG1, TMEM126B, ASTE1, CWC27, IFT122, RPL13AP5, DPP9, NFATC3, TRMT10C, THUMPD1, URGCP-MRPS24, DSCC1,
SLC20A1, TPD52, ARF3, PSMD6, SF3A3, NDUFS6, SNHG12, DEPDC1, ZNF490, MMACHC, ATPAF2, HMOX2, ZNF582, RABAC1, DARS2, ZNF212, IFNGR1, NOP56, RPS6KB2, MSH2, THSD1P1, BLZF1, KBTBD4, VPS53, RNASEK,
FGF9, ACBD5, PLEKHM3, UBA6, SRRM3, NUF2, RLIM, CCDC77, BACH2, APRT, TMEM69, RNF6, CUL7, TFCP2, FANCL, EIF1AX, POLR1D, SIN3B, RPS15, ZNF230, EPN3, NEK10, CCT3, MIR3615, CCDC25,
ERCC4, NUP85, CMAS, RPLP0, DDOST, RPL37A, MAEA, ZNF211, RPA1, CCDC12, SERP1, UNC93B1, RDH14, LEPROTL1, PRKDC, DNAJA1, BAIAP2, PIBF1, VTRNA1-2, CAMTA2, NOL10, SNAPC3, PPP2R5B, TMEM134, MRPL15,
SCO1, METTL2B, MED15, AFMID, ZNF227, GABARAPL2, CTNS, KPTN, GHITM, PPP2R5E, SELENOI, SCARB1, H2AZ1, TIMM17A, TMEM35B, POLR1A, ABT1, SBF1, ZNF746, RABGEF1, LRRC59, RAB18, LSM14B, ZSWIM6, CCNK,
SF3B5, PKD2, PIK3R1, GON4L, PGAP6, EHD3, FASTKD5, ALG10B, PPA1, ZNF451, MRPL39, DHFR, KANSL3, N4BP2L2, GNPTG, PUS3, DDX3X, ZNF551, DLX5, EIF2B4, KNL1, JPH1, ARFGAP1, ZNHIT6, BPNT1,
OLMALINC, CRTC1, RNF185, PANK3, FPGS, PRKD1, TMED1, SNRNP40, ZNF337, BRAP, SLC4A2, NUFIP1, EIF4H, CCDC137, NUDT6, SNX4, ECD, UQCRQ, RASA1, SLC34A2, LIMK2, CPSF4, TUBB6, ITSN1, ZNF767P,
GPALPP1, VMA12, YJU2B, ZNF620, SLC12A6, ATE1, CCSER1, NISCH, VTRNA1-1, IFT43, GPRASP3, KAT2A, FAHD1, R3HCC1, GPX3, SKA1, ZNF599, MPI, ZNF467, POLR3GL

Experiment (factor, cell type, genome): YY1 ECC1 HG19
